Organism: Mus musculus
Source: miEAA, GO Annotations indirect mature

microRNAs (51):
- mmu-miR-204-5p
- mmu-miR-377-3p
- mmu-miR-497a-5p
- mmu-miR-29b-3p
- mmu-miR-1188-5p
- mmu-miR-466q
- mmu-miR-181b-5p
- mmu-miR-181a-5p
- mmu-miR-654-3p
- mmu-miR-10a-5p
- mmu-miR-3071-5p
- mmu-miR-16-5p
- mmu-miR-344c-3p
- mmu-miR-106b-5p
- mmu-miR-24-3p
- mmu-miR-466k
- mmu-miR-362-3p
- mmu-miR-3098-3p
- mmu-miR-1941-5p
- mmu-miR-669f-3p
- mmu-miR-17-5p
- mmu-miR-466p-5p
- mmu-miR-9-5p
- mmu-miR-181d-5p
- mmu-miR-3105-3p
- mmu-miR-466e-5p
- mmu-miR-1904
- mmu-miR-34a-5p
- mmu-miR-429-3p
- mmu-miR-466a-5p
- mmu-miR-195a-5p
- mmu-miR-503-5p
- mmu-miR-210-3p
- mmu-miR-466l-5p
- mmu-miR-466d-5p
- mmu-miR-449a-5p
- mmu-miR-340-5p
- mmu-miR-466i-5p
- mmu-miR-344-3p
- mmu-miR-500-3p
- mmu-miR-329-3p
- mmu-miR-541-5p
- mmu-miR-181c-5p
- mmu-miR-878-5p
- mmu-miR-1187
- mmu-miR-501-3p
- mmu-miR-467f
- mmu-miR-466f-3p
- mmu-miR-15a-5p
- mmu-miR-466i-3p
- mmu-miR-338-5p

microRNA set: regulation of developmental pigmentation (GO:0048070)
